Organism: Homo sapiens
Source: Harmonizome dataset HMDB Metabolites of Enzymes
Set type: metabolite
Association: protein-metabolite associations by manual literature curation
Measurement: association by literature curation

Genes (80):
- ACAP1 (ArfGAP with coiled-coil, ankyrin repeat and PH domains 1)
- ASAP1 (ArfGAP with SH3 domain, ankyrin repeat and PH domain 1)
- ATP10A (ATPase phospholipid transporting 10A (putative))
- ATP10B (ATPase phospholipid transporting 10B (putative))
- ATP10D (ATPase phospholipid transporting 10D (putative))
- ATP11A (ATPase phospholipid transporting 11A)
- ATP11B (ATPase phospholipid transporting 11B (putative))
- ATP11C (ATPase phospholipid transporting 11C (ATP11C blood group))
- ATP8A1 (ATPase phospholipid transporting 8A1)
- ATP8A2 (ATPase phospholipid transporting 8A2)
- ATP8B1 (ATPase phospholipid transporting 8B1)
- ATP8B2 (ATPase phospholipid transporting 8B2)
- ATP8B3 (ATPase phospholipid transporting 8B3)
- ATP8B4 (ATPase phospholipid transporting 8B4 (putative))
- ATP9A (ATPase phospholipid transporting 9A)
- CAVIN2 (caveolae associated protein 2)
- INPP5D (inositol polyphosphate-5-phosphatase D)
- INPPL1 (inositol polyphosphate phosphatase like 1)
- PIGA (phosphatidylinositol glycan anchor biosynthesis class A)
- PIGB (phosphatidylinositol glycan anchor biosynthesis class B)
- PIGC (phosphatidylinositol glycan anchor biosynthesis class C)
- PIGF (phosphatidylinositol glycan anchor biosynthesis class F)
- PIGG (phosphatidylinositol glycan anchor biosynthesis class G (EMM blood group))
- PIGH (phosphatidylinositol glycan anchor biosynthesis class H)
- PIGL (phosphatidylinositol glycan anchor biosynthesis class L)
- PIGM (phosphatidylinositol glycan anchor biosynthesis class M)
- PIGN (phosphatidylinositol glycan anchor biosynthesis class N)
- PIGO (phosphatidylinositol glycan anchor biosynthesis class O)
- PIGQ (phosphatidylinositol glycan anchor biosynthesis class Q)
- PIGS (phosphatidylinositol glycan anchor biosynthesis class S)
- PIGT (phosphatidylinositol glycan anchor biosynthesis class T)
- PIGU (phosphatidylinositol glycan anchor biosynthesis class U)
- PIGV (phosphatidylinositol glycan anchor biosynthesis class V)
- PIGW (phosphatidylinositol glycan anchor biosynthesis class W)
- PIGX (phosphatidylinositol glycan anchor biosynthesis class X)
- PIGY (phosphatidylinositol glycan anchor biosynthesis class Y)
- PIGZ (phosphatidylinositol glycan anchor biosynthesis class Z (Gwada blood group))
- PIK3C3 (phosphatidylinositol 3-kinase catalytic subunit type 3)
- PIK3CA (phosphatidylinositol-4,5-bisphosphate 3-kinase catalytic subunit alpha)
- PIK3CB (phosphatidylinositol-4,5-bisphosphate 3-kinase catalytic subunit beta)
- PIK3CD (phosphatidylinositol-4,5-bisphosphate 3-kinase catalytic subunit delta)
- PIK3CG (phosphatidylinositol-4,5-bisphosphate 3-kinase catalytic subunit gamma)
- PIP4P1 (phosphatidylinositol-4,5-bisphosphate 4-phosphatase 1)
- PIP4P2 (phosphatidylinositol-4,5-bisphosphate 4-phosphatase 2)
- PISD (phosphatidylserine decarboxylase)
- PITPNA (phosphatidylinositol transfer protein alpha)
- PITPNB (phosphatidylinositol transfer protein beta)
- PITPNC1 (phosphatidylinositol transfer protein cytoplasmic 1)
- PITPNM1 (phosphatidylinositol transfer protein membrane associated 1)
- PITPNM2 (phosphatidylinositol transfer protein membrane associated 2)
- PITPNM3 (PITPNM family member 3)
- PLA1A (phospholipase A1 member A)
- PLCB1 (phospholipase C beta 1)
- PLCB2 (phospholipase C beta 2)
- PLCB3 (phospholipase C beta 3)
- PLCB4 (phospholipase C beta 4)
- PLCD1 (phospholipase C delta 1)
- PLCD3 (phospholipase C delta 3)
- PLCD4 (phospholipase C delta 4)
- PLCE1 (phospholipase C epsilon 1)
- PLCG1 (phospholipase C gamma 1)
- PLCG2 (phospholipase C gamma 2)
- PLCH1 (phospholipase C eta 1)
- PLCH2 (phospholipase C eta 2)
- PLCXD1 (phosphatidylinositol specific phospholipase C X domain containing 1)
- PLCXD2 (phosphatidylinositol specific phospholipase C X domain containing 2)
- PLCXD3 (phosphatidylinositol specific phospholipase C X domain containing 3)
- PLCZ1 (phospholipase C zeta 1)
- PLEKHA8 (pleckstrin homology domain containing A8)
- PLSCR1 (phospholipid scramblase 1)
- PLSCR2 (phospholipid scramblase 2)
- PLSCR3 (phospholipid scramblase 3)
- PLSCR4 (phospholipid scramblase 4)
- PLSCR5 (phospholipid scramblase family member 5)
- PLTP (phospholipid transfer protein)
- PREX1 (phosphatidylinositol-3,4,5-trisphosphate dependent Rac exchange factor 1)
- PTDSS1 (phosphatidylserine synthase 1)
- PTDSS2 (phosphatidylserine synthase 2)
- PTEN (phosphatase and tensin homolog)
- TPTE2 (transmembrane phosphoinositide 3-phosphatase and tensin homolog 2)

Gene set: PIP2(18:2(9Z,12Z)/20:3(5Z,8Z,11Z))
Link: http://www.hmdb.ca/metabolites/HMDB10106
